Organism: Homo sapiens
Source: Enrichr library PFOCR Pathways 2023
Set type: genes read from a pathway figure of a published paper
Resource: https://pfocr.wikipathways.org/

Genes (25):
MEF2C, TAB2, EGFR, NLK, TNF, ECSIT, ATF2, GRB2, JUND, DAXX, GCK, NGF, EGF, SRF, TRAF2, FLNA, MPI, BDNF, MOS, TRAF6, CD14, MAX, C2, HP, FAS

Gene set: PMC5964874 F4
Study: PMC5964874
